Organism: Homo sapiens
Source: miEAA, NPInter mature

microRNAs (2):
hsa-miR-877-3p, hsa-miR-93-3p

microRNA set: TBCC
